microRNA set: DNA methylation on cytosine (GO:0032776)
Species: Mus musculus
Database: miEAA, GO Annotations indirect mature

microRNAs (17):
- mmu-miR-126a-3p
- mmu-miR-143-3p
- mmu-miR-148a-3p
- mmu-miR-148b-3p
- mmu-miR-152-3p
- mmu-miR-17-5p
- mmu-miR-29a-3p
- mmu-miR-29b-3p
- mmu-miR-3074-1-3p
- mmu-miR-361-5p
- mmu-miR-370-3p
- mmu-miR-495-3p
- mmu-miR-511-5p
- mmu-miR-532-5p
- mmu-miR-541-5p
- mmu-miR-759
- mmu-miR-7b-5p
